# smoldering myeloma

Organism: Homo sapiens
Source: Harmonizome dataset DISEASES Text-mining Gene-Disease Association Evidence Scores
Set type: disease
Association: gene-disease associations from automated text-mining of biomedical literature
Measurement: association by text-mining

A multiple myeloma that is a slow growing type of myeloma in which abnormal plasma cells results_in too much of a single type of monoclonal antibody. (Human Disease Ontology, DOID_9551)

Genes (30):
- MEGF9 (multiple EGF like domains 9)
- CD200R1 (CD200 receptor 1)
- FGFR3 (fibroblast growth factor receptor 3)
- MAFB (MAF bZIP transcription factor B)
- FDFT1 (farnesyl-diphosphate farnesyltransferase 1)
- CD200 (CD200 molecule)
- CD79A (CD79a molecule)
- PORCN (porcupine O-acyltransferase)
- CARD17P (caspase recruitment domain family member 17, pseudogene)
- INA (internexin neuronal intermediate filament protein alpha)
- VCAN (versican)
- MAF (MAF bZIP transcription factor)
- CDKN2A (cyclin dependent kinase inhibitor 2A)
- CFP (complement factor properdin)
- AKT2 (AKT serine/threonine kinase 2)
- APAF1 (apoptotic peptidase activating factor 1)
- ANG (angiogenin)
- B2M (beta-2-microglobulin)
- CCND3 (cyclin D3)
- ANGPT2 (angiopoietin 2)
- ANGPT1 (angiopoietin 1)
- CCND2 (cyclin D2)
- PTPN3 (protein tyrosine phosphatase non-receptor type 3)
- CXCL9 (C-X-C motif chemokine ligand 9)
- CFH (complement factor H)
- CCND1 (cyclin D1)
- TNFRSF11B (TNF receptor superfamily member 11b)
- B3GAT1 (beta-1,3-glucuronyltransferase 1)
- IL1B (interleukin 1 beta)
- CXCL12 (C-X-C motif chemokine ligand 12)
